N-acetylglucosamine-6-sulfatase activity (GO:0008449)
Homo sapiens, miEAA, GO Annotations indirect mature

microRNAs (73):
- hsa-miR-940
- hsa-miR-519c-3p
- hsa-miR-520d-5p
- hsa-miR-6851-5p
- hsa-miR-3147
- hsa-miR-6771-3p
- hsa-miR-6827-3p
- hsa-miR-107
- hsa-miR-516a-3p
- hsa-miR-3612
- hsa-miR-3664-3p
- hsa-miR-3944-5p
- hsa-miR-943
- hsa-miR-106a-5p
- hsa-miR-106b-5p
- hsa-miR-4768-3p
- hsa-miR-4433a-3p
- hsa-miR-4537
- hsa-miR-548t-5p
- hsa-miR-6499-3p
- hsa-miR-4519
- hsa-miR-218-5p
- hsa-miR-6840-3p
- hsa-miR-3190-3p
- hsa-miR-664a-3p
- hsa-miR-495-5p
- hsa-miR-181d-5p
- hsa-miR-6134
- hsa-miR-3136-5p
- hsa-miR-455-3p
- hsa-miR-510-5p
- hsa-miR-181c-5p
- hsa-miR-193b-3p
- hsa-miR-20b-5p
- hsa-miR-335-5p
- hsa-miR-484
- hsa-miR-650
- hsa-miR-103a-3p
- hsa-miR-3689d
- hsa-miR-5585-3p
- hsa-miR-339-5p
- hsa-miR-20a-5p
- hsa-miR-181a-5p
- hsa-miR-17-5p
- hsa-miR-1827
- hsa-miR-93-5p
- hsa-miR-4695-5p
- hsa-miR-25-5p
- hsa-miR-548az-5p
- hsa-miR-124-3p
- hsa-miR-6516-5p
- hsa-miR-605-5p
- hsa-miR-4425
- hsa-miR-4252
- hsa-miR-4722-5p
- hsa-miR-4760-3p
- hsa-miR-6893-5p
- hsa-miR-340-3p
- hsa-miR-658
- hsa-miR-181b-5p
- hsa-miR-4635
- hsa-miR-6808-5p
- hsa-miR-526b-3p
- hsa-miR-524-5p
- hsa-miR-519a-3p
- hsa-miR-519d-3p
- hsa-miR-4439
- hsa-miR-665
- hsa-miR-512-5p
- hsa-miR-4282
- hsa-miR-519b-3p
- hsa-miR-5690
- hsa-miR-23b-3p
